Organism: Homo sapiens
Source: Harmonizome dataset TISSUES Text-mining Tissue Protein Expression Evidence Scores
Set type: tissue
Association: protein-tissue associations from automated text-mining of biomedical literature
Measurement: association by text-mining

Genes (413):
CAST CAPN2 MB GH1 TNNT2 PIGM SCD TTN NEB IFI30 FASN MSTN FABP4 MYH6 CS IDH2 CAPN3 ACACA MYH1 IGF1 CAPN1 USP43 CTSB CCDC158 MYL11
REXO2 HADH AKIRIN2 SREBF1 PDHB PFKM CTSS PYGM LINGO4 DNAH8 PYGB PYGL NCAPG CLIC5 INS GHR PPARG ACBD6 ZFPM1 G6PD MYBPC1 RPL27A INSIG1 DACH2 TBPL1
KNL1 CRX MYL12B DGAT2 MYBPH ELOVL7 NIP7 ETNPPL RYR1 ELOVL6 PHB2 FTO TRDN GEN1 INPP5J TPM2 ZC3H11A DYSF UCP3 EIF4EBP1 CHKB RPS6 DGAT1 PPARGC1A DNTTIP1
MYOZ3 MYOG MYOZ1 MGAM ZFP62 EIF4G1 TNNI2 TPM1 CARNS1 AGPAT5 PRKAG1 MYL1 PRKAR2A FBXO40 HSPB1 CHCHD7 TES DNAJA1 PRKAA1 MYF5 TNNC2 SFXN1 SLC25A11 ACSM1 NCBP2
TNNT1 SLC12A4 EIF4E BLOC1S4 IRAK1BP1 MTOR PSIP1 GPAM LEP PAQR3 UCP2 ZNF92 GBP5 THRSP PKM TNNI1 MLC1 NAA20 IGFBP3 FABP3 HSFX2 HSFX1 SMN1 LPL MYF6
BTG2 MBD1 ELOVL2 PLIN2 SORBS1 PPP1R3B UBE2E2 GPX1 BCAT1 PPARA ZNF484 IFI6 TMOD4 RAB7A BCAT2 EEF1A2 LDHB IGF1R PKLR ATP6V1C1 GPX4 TPM3 SMN2 COX11 GOT2
LDHA PLAAT3 CSRP3 LIPE GPX5 MYOZ2 PDLIM3 SLC25A5 IGF2 ABHD2 MYL12A OLFML3 FBXO32 HAT1 HIBADH CAPZB MYEF2 CHRFAM7A FADS2 ARPP19 SCCPDH EEF2 AK7 FABP5 ATP13A1
PIK3C2A MGLL TOP2B PNPLA2 MEF2D RPS9 ADAM2 IGF2R PLA2G15 ALKBH1 RPS18P12 SLC25A12 RPS18 PRPF3 BAG2 ACSM2A ACLY MYH8 CKMT2 PPAN S1PR1 MATR3 ARF4 ZNF384 MYOD1
YIPF1 DNAJC22 FXYD5 MDH2 MEF2C MANBA LINS1 PPP1R3A PFKP MDH1 ACOX1 PLAC8 ZCCHC7 CSN1S1 IGHMBP2 MBOAT2 MEF2A SLC25A6 FDFT1 LEO1 TEAD1 RRAD PPP1CB TPI1 AASS
IGFBP5 PFKL BMP1 ACADM SDHD POLM LAMB1 COL9A1 WNT10B MYH3 CMKLR2 CAPNS1 G0S2 DAND5 AMIGO2 PID1 PRDX2 OBSCN DENND2B DLK1 PPP3CA BMPER CFL2 CRAT ACSL4
INSC FRZB DNPH1 HDX MFRP EYA2 ELOVL5 KCNIP4 PDE1B PMCH CACNA1F SLC25A4 HADHA ZSCAN1 AK1 ZNF423 RBFOX1 DLST ANGPTL4 IRX6 CEBPB LBX1 LOX STX1B MBTPS2
SIX1 VCL SCD5 GZMH MXI1 ATP5F1B OCA2 ART3 ADRB3 PERP GAPDH NID2 GREB1 CYTL1 INSIG2 PER1 EHHADH ALB FSTL1 RAB2A TSPAN7 GPX3 SEMA3C ADRB2 BTG3
DES CKM AMY2A IGFBP2 SLCO2A1 HP SLC25A18 FOXO1 CD36 PCTP SLC2A1 MZF1 AGL BAG1 RNF34 HSPA4 EWSR1 IRX3 RASGRF1 HPR SOX8 PON3 TXNRD2 ACTA1 CARD9
NNAT CTNNA1 PHF20 UBTF THRA SPTBN1 PRNP ELAVL1 DMPK IDS EGR2 CFL1 MFN2 RIPK4 MPZ SLC25A17 SIX6 THRB MSRA LAX1 NCR3 IFITM2 SIX2 TYRO3 NR2F2
LMNA MLXIPL HSPA5 PER3 MMP7 APP ACHE CDH2 ACO2 MMP9 S100A4 SLC8A1 MAPK14 CTSA PTPRF MYH2 FGF6 GYG1 FFAR2 UHRF1 CHRNA4 MANF TSKU CHIA CHMP2A
PARK7 VDR SMPD1 UTS2R LST1 RIPK2 SNORA29 LPIN1 AMPD1 FSCN1 LDHAL6B RPL13A YAP1 SLC38A2 SFRP4 CKMT1A SNAI2 CHD4 SIX4 IL31RA SLC25A20 TTPA INSR MATN3 ACSL1
APOA5 SDHA TFR2 ACVR1 CKMT1B PLS1 UGP2 SLC27A1 TFAM TRIB3 MAEA PON2 ASPH

Gene list: sacrospinalis
A muscle that extends the length of the back and neck, that arises from the iliac crest, the sacrum, and the lumbar and two lower thoracic vertebrae, and that splits in the upper lumbar region into three divisions of which the lateral is made up of the three iliocostalis muscles, the intermediate is made up of the three longissimus muscles, and the medial is made up of the three spinalis muscles. (BRENDA Tissue and Enzyme Source Ontology, BTO_0001652)
